Set: mitochondrial dna depletion syndrome
Species: Homo sapiens
Database: Enrichr library OMIM Expanded
Set type: genes associated with a disease
Resource: http://www.omim.org/downloads

Genes (83):
ADCY1, ADCY2, ADCY5, ADORA2A, ADRB2, AHR, AIP, AKAP13, APC, ARHGEF4, ARNT, AXIN2, BUB1, CAV1, CAV3, CCND1, CDK1, CDX2, CEBPA, CGA, CREB1, CREBBP, CRHR1, CSNK2A1, CSNK2A2,
CTBP1, CTNNB1, CXCR2, DGUOK, DRD1, DRD2, EGFR, EP300, FOS, FUS, GIPC1, GNAI2, GNAQ, GNAS, GTF2B, HDAC2, HMGA2, HNF1A, HNF1B, HNF4A, HSP90AA1, IGF1R, IQGAP1, JAK1, JAK2,
KPNA2, LHB, LHCGR, MEN1, MPV17, NCOR2, NFKB1, NHERF1, NR2F1, OPRD1, PIK3R1, PLAG1, POU2F1, PPARA, PPP2CA, PRKACA, PTGIR, PTK2, PTPN13, PTPRK, PTPRU, RELA, RGS18, RRM2B, SMAD1,
STAT3, SUCLA2, TFAP2A, THRA, TK2, TSHB, TSHR, VIPR1
